cranial nerve disease
Homo sapiens, Harmonizome dataset DISEASES Text-mining Gene-Disease Association Evidence Scores

A neuropathy that is located_in one of the twelve cranial nerves. (Human Disease Ontology, DOID_5656)

Set type: disease
Association: gene-disease associations from automated text-mining of biomedical literature
Measurement: association by text-mining

Genes (973):
AQP4 KIF21A WFS1 OPA1 FRMD7 OPA3 MFN2 PHOX2A MOG POLG MBP CHN1 MBD1 TMEM126A CRLF1 MTRFR NPTX2 MFN1 TWNK CD82 IFNB1 NDUFA1 GPR143 ROBO3 MYH2
BLOC1S6 C19orf12 BNIPL LMLN CISD2 EIF2B4 DPYSL5 OPN4 VANGL2 TST GSAP CST7 SALL4 POMC CADM1 HOXA1 RYR1 TCIRG1 VANGL1 ATXN3 PDE5A SLC25A4 CD4 HOXB1 GNB1
PITX1 TYMP FKBP4 SPG7 BTD RHBDL1 MC1R PANK2 NF2 SURF1 CFAP47 MGME1 MTM1 PARL EIF2B3 MYH8 APPL1 MTPAP PODXL2 HMGCLL1 AP5Z1 PAX6 SOX14 MRPL47 MYH3
LRP5 CLVS1 NPS CASK CCNDBP1 POLG2 MAG WDPCP IKBKG FEM1C PRPS1 NRBP1 IGLV1-40 PLEKHG4 JMJD6 MTRF1 MTRF1L IFT122 AUH NKD2 ACE SELENON TUBB2B CRP DNM1L
SERAC1 GSN CFAP100 MFRP EIF2B5 CLCN7 F5 ATXN7 ALB FZD6 POU4F1 PRICKLE2 TSEN54 TFAM MTHFR SP6 PABPN1 RARS2 HLA-C GFAP CTU2 PRELID1 IGLV1-44 SLC38A8 GDAP1
SLC25A14 OSTM1 EIF2B1 CD79A WDFY2 DPT PLA2G6 AVP TNFRSF1B INS SCAND2P BEX1 BCS1L ECEL1 PROS1 NKD1 KCNV2 SIL1 CCDC50 WASHC5 PRICKLE1 EBP NF1 SACS TRAK2
ZNF592 CALCA LAX1 HMGA2 WNT11 NEFH SLC7A14 NPC1 SEMA6A CTDP1 COX8A PGRMC1 SPG11 GALC SLC19A3 CHD7 SOST TIMM8A SDCBP CNGB3 DGUOK TAC1 FXN SLC25A40 PTGDS
NR2F1 ZFYVE26 HCRT LRPPRC ANKH CYB5B GCNT2 DDT NMNAT1 AAAS PNMA2 GJC2 CNGA3 DNM2 PRTN3 MAPDA FUS SLIRP SERPINC1 SOD2 SST NOTCH1 SEMA7A ENO2 BOLA3
PRL YME1L1 PPT1 OMG GNAT2 TES MTMR14 TSHZ3 PTPRN2 CRYZ ADGRG1 IGF1 OR2B2 TRAPPC10 DGKG CNTF CACNA1B TMCC1 MT-ATP8 MYOC COLQ AMTN SLC33A1 CCDC28B NMNAT3
PDLIM1 TKT PRKY VRK1 PER1 FOXL2 GSX1 LMNB1 PHGDH TTPA HLA-DRB5 PEX1 PGLS FIS1 SLC52A3 ATXN1 PODN DPM2 GABBR1 SYP UPB1 UCN GAD2 CAST RHOT1
MMACHC PEX26 SIRT1 AIF1 SDHA OCA2 NBAS AMER1 URI1 PSMB4 NDC1 TTC21B SPRED1 PTCH1 MYH6 HES4 MUSK ZFYVE27 SNTB2 NDUFA5 CLIP1 DPM3 RCVRN BIN1 DNAJC19
WIPF2 TNF DNM1 ANKRD6 SPTBN2 PRKX CASQ2 CDH19 GGN KIF5A AMPH RRM2B TSFM EIF2B2 SATB2 SPG21 TRH GLRB RHOA ETF1 OPTN SLC25A16 FRAT2 DGKQ SLC10A3
F2 TNNT1 ZC3H13 DPAGT1 SAG CDH8 PIDD1 CROT NDUFV1 FOS HSPG2 PLAT IMPG1 ERLIN2 ATP5F1E HVCN1 HPS6 CA2 SULT2B1 CAT NPC2 BASP1 SRD5A3 TYRP1 ACRV1
BDNF GPR15 LAMA3 RAPSN PCLO CASP2 LCK OSCAR CELSR1 CABP4 TSPO LONP1 EDA ATCAY RANGRF MAPT HLCS MYL1 GLRX5 RICTOR DPM1 ADO SCRIB CACNA1F ARHGEF1
DGKA VEGFA HOXB2 CD19 NYX ST3GAL5 FMN1 DOCK3 SLC19A2 SETX THEM4 NLK FGF13 MMD DUSP22 F3 CLDN11 SDHC BMP2K TP63 ACP3 DAAM2 SSNA1 ACTA1 CSGALNACT1
EPHX1 PRLH SLC12A3 PLXND1 CTSC FGF14 ITGB3 UBE2A ST18 SPRR1B HPS5 TK2 MRI1 IL4 CALB1 RTKN NR2E3 FRAT1 CYCS NUMB YARS1 AIFM1 BEX2 ALMS1 LETM1
MPO SDCCAG8 IDS LIAS MTR CCR5 PLP1 EFNB1 SERPINB4 F8 IMMT NFKBIL1 PMM2 KCNH6 TMEM70 FOXF2 DSE CD80 MOBP GCSH NR2F6 NDUFV2 GNRH1 MRAP RPE65
ACHE ALPG TTBK2 ALPP TGFB1 IK ALPL KLF15 SLC9A7 REEP1 FOXC2 CYREN BET1 FLNA CS GHR PDE6C CISD1 RBM10 GREM2 PAK2 TYR GLB1 ABCA4 SPAST
CLEC3A EFNB2 RAB2A FZD3 COX10 CLEC2B GCAT IGKV1D-42 IGFBP3 GZMK LARS1 CELSR2 RAB3GAP1 FUT2 NBPF1 PAF1 BUB1B TBCE CSPG5 UNC93B1 CANX NTRK1 ELOB MKS1 FGF17
EZR MCAT MCM8 FOXQ1 HPS3 SRGN FBLIM1 RDX MED12 FBXW2 FEV RNF34 MSN RAB2B WDHD1 FUT3 EVC2 STXBP1 AMBN MRPL49 TBP COL9A1 METTL13 ATP6V0A2 NMS
COPS2 AHI1 HOXB4 KCNJ13 HPN SYCN LSR CLEC10A CAMP BMP2 OPRL1 ZIC2 EVC SZRD1 ARHGDIA HNF4A NAA10 BBS1 CHM PDE9A CA8 FYB1 PCSK7 WDR36 NDUFB9
HARS1 MYDGF HTR3A SEMA3A NDP NDUFB11 FKTN HTN3 HEXA NDUFS7 GYPC RBFOX3 HRH1 PDE11A EIF4G2 COL11A1 STAT2 SERPING1 EREG MRPL58 FZD4 VIM TRPV1 ENAM GPHN
XPC MLN CHAD ATF3 PRSS21 PIGA MARK3 PDE10A GPC3 GDNF CPN1 BSG MSTN KMT2A CYGB TBX20 MCRIP2 ZBTB32 DDOST PLXNA1 HSPA5 SERPINA9 PTH1R CACNA1A MBD5
DLL1 DAAM1 GUCY2D PHYH LALBA CD2BP2 INSC EHF CASQ1 COPA CD3D EXTL3 ACOT13 ASS1 A1BG IFNG CXCR5 ATXN10 VIPR1 NDUFB8 WNT5B KRT6B DVL3 NT5C1A RAC3
CCDC27 PRKCG PAX7 RAC1 BMP4 CRX RAET1E POU4F2 FOXC1 CLCN1 SIX3 CELSR3 POLI UBE2S TSKU KRIT1 PCDH11Y NOVA2 MAP3K7 SETD1A FGFR3 MCCC1 MYL3 SCNN1G GPANK1
GAP43 PSENEN CNTN2 APBB1 ZMYND10 GK WNT5A BEST1 DVL2 SMUG1 MYBPC1 BTC WNT3 SLITRK1 PRKCZ UBE2K HTRA3 PCDH11X TRDN CAND2 DLG1 SOX10 MAPK14 SLC6A2 CNR1
FOXD3 PPCS THY1 EP300 PORCN SLC9A6 BEAN1 CFAP410 PNMA1 AFG3L2 SLC1A3 IGLV2-8 PITX2 PENK PPP1R14A RBPJ SNRNP70 NES CRAT GLO1 FGF8 RORA TCHH MYOG PTN
MMP3 NUMA1 LUM GADD45G XG MGAT5 TTN COMP SOX9 MCOLN1 FGF9 KNG1 PLEC IMPACT PEX19 FA2H EDN1 IFNA1 CXCR3 ZNF501 ZNF629 ZNF763 ZNF569 MFF AFP
LAMC2 TPM2 TNFRSF21 CUL1 NDUFS3 EXO1 SMURF1 CD38 ZNF44 SOD3 FXYD1 INTS11 PPP1R12A NRTN LSS PTK7 KIF1A LYZ HEXB SDF4 CA1 BCL6B SCYL1 MYF5 GLDC
FGF19 ANTXR1 DVL1 NR1I2 CR2 SPART CHRM1 ATP1A3 VSX1 FN1 LAT CHI3L1 ATP7B MPIG6B MYOD1 COL17A1 ATG5 ARHGEF7 SRY CD40 CRABP2 IFITM2 DCC NELFCD FICD
TPH1 PRIMA1 GFER NMT1 DYNLT1 FGFR2 MINK1 BCHE SDHD SDHB LBR CALM3 CALM2 TACR1 SCN10A CALM1 EFNA5 RER1 PHB1 KCNK2 WEE1 FLNB RD3 NTF4 LEP
HTR1A CD68 SHC4 TNS1 MLLT1 GRIN2B CYS1 CEACAM6 CP ACO2 HSPA9 PRB3 SLC12A6 ARSB TTR GOLPH3 FXYD5 KLHL17 CHRFAM7A GCG ANG NCOA1 AGT GP1BA ENPEP
HSD17B4 ERBB2 IL1RN CA3 PRPH2 NRAS PSEN1 CX3CL1 DLD CRYBB2 AXL LY96 DPP6 LRP2 PTER PAK1 ADCYAP1 KRAS ATP6V0A1 OR10K2 CD79B MNX1 CXCL13 TSHR NIPA1
PRCD HMGCL SSPN SERPINA7 RRM1 DMPK ENDOG TF OFD1 CREBBP MMAA AREG SUMF1 ADH4 TUBA1A KLK8 ACKR1 SPSB1 FNDC3A PANK1 AMD1 AFF2 HRAS BCAN SMTNL1
NPHS2 COL2A1 ZNF436 CORT IDUA PKD1P6 FOXP2 MAP2K4 ATL1 ATAD3A SRMS S100B NOS3 CSF1R L1CAM DRD5 GRK1 MAPK1 RDH5 ERBB4 HLA-DPB1 HM13 PROKR2 PTH LIG3
TPM1 RING1 IGFBP2 AQP2 IFNA2 CSF2 PYGB F12 HP PYGL HEXD NGB NCSTN HPR SCG5 CD99 IVL REN MTRR IL11 TPP1 DDR2 EYA1 ACAN SLC16A2
F10 MON1A CRYAA SLC67A1 PYGM AXIN1 PKD1 PDE6B GABRB3 NLRP3 POU2F3 OGDH MPV17 TPM3 UGCG TARP FGF1 SRCIN1 HESX1 OXA1L HEY2 NDUFS2 USH2A MMP8 ADH1B
KLK3 SUMO2 SERPINE1 LTF FES OAT GSTT4 GSTT1 PROK2 MMP2 ASPH PPARA CLN3 OMD MYO7A PC PANX1 GNE ITGAL DHODH PML TFG CASP3 INA MAP4
GSR RPGR PNPLA6 CDK11A SCN3A ZKSCAN7 BTK EIF2S1 BSCL2 POMGNT1 C3 TOP3A WNT3A BAX FGF2 OR10T2 CXCL12 SERPIND1 NOD2 MVK NTN1 ANXA5 F9
